Organism: Homo sapiens
Source: Probes & Drugs

Targets (12):
- RORC (RAR related orphan receptor C): biochemical pActivity 6.2
- MAPT (microtubule associated protein tau): biochemical pActivity 5.65
- MAPK1 (mitogen-activated protein kinase 1): biochemical pActivity 4.6
- HPGD (15-hydroxyprostaglandin dehydrogenase): biochemical pActivity 4.65
- ALDH1A1 (aldehyde dehydrogenase 1 family member A1): biochemical pActivity 5.45
- LEF: biochemical pActivity 4.7
- TSHR (thyroid stimulating hormone receptor): biochemical pActivity 4.4
- CYP1A2 (cytochrome P450 family 1 subfamily A member 2): biochemical pActivity 4.9
- FFP: biochemical pActivity 4.32
- TP53 (tumor protein p53): biochemical pActivity 4.85
- REP: biochemical pActivity 5.95
- HSD17B10 (hydroxysteroid 17-beta dehydrogenase 10): biochemical pActivity 6.0

Compound: Ro 106-9920
